Arachis hypogaea: curated Gene Ontology annotations
Source: UniProt-GOA
Evidence codes: EXP inferred from experiment; IDA direct assay; IMP mutant phenotype; IPI physical interaction; ISS sequence or structural similarity

cell-cell adhesion (biological process, GO:0098609)
- Q70DJ5 (Alpha-methyl-mannoside-specific lectin): involved in, IDA PMID:16941222

defense response to virus (biological process, GO:0051607)
- eIF4E (Eukaryotic translation initiation factor 4E-1): involved in, IMP PMID:28344571
- eIF(iso)4E (Eukaryotic translation initiation factor isoform 4E): involved in, IMP PMID:28344571

negative regulation of cytokinin-activated signaling pathway (biological process, GO:0080037)
- Q70DJ5: involved in, IDA PMID:16941222

cytoplasm (cellular component, GO:0005737)
- eIF4E: located in, IDA PMID:28344571
- eIF(iso)4E: located in, IDA PMID:28344571

lipid droplet (cellular component, GO:0005811)
- Q9AXI0 (Oleosin Ara h 14.0102): located in, EXP PMID:25860789; located in, EXP PMID:12144563; located in, EXP PMID:16095908
- STO-B (11-beta-hydroxysteroid dehydrogenase B): located in, EXP PMID:25860789
- Ahy_B10g105758 (Oleosin Ara h 11.0101): located in, EXP PMID:25860789
- Q647G4 (Oleosin Ara h 10.0102): located in, EXP PMID:25860789
- STO-A (11-beta-hydroxysteroid dehydrogenase A): located in, EXP PMID:25860789
- Ahy_A06g029932 (Oleosin Ara h 10.0101): located in, EXP PMID:25860789
- Ahy_A05g023475 (Oleosin Ara h 14.0103): located in, EXP PMID:25860789
- Q647G3 (Oleosin Ara h 15.0101): located in, EXP PMID:25860789
- Ahy_A10g047467 (Oleosin Ara h 11.0102): located in, EXP PMID:25860789
- Q9AXI1 (Oleosin Ara h 14.0101): located in, EXP PMID:16095908; located in, EXP PMID:25860789; located in, EXP PMID:12144563

membrane (cellular component, GO:0016020)
- Q9AXI0: located in, EXP PMID:12144563
- Q9AXI1: located in, EXP PMID:12144563

monolayer-surrounded lipid storage body (cellular component, GO:0012511)
- STO-B: located in, IDA PMID:25860789

nucleus (cellular component, GO:0005634)
- eIF4E: located in, IDA PMID:28344571
- eIF(iso)4E: located in, IDA PMID:28344571

11-beta-hydroxysteroid dehydrogenase (NADP+) activity (molecular function, GO:0070524)
- STO-B: enables, ISS
- STO-A: enables, ISS

17-beta-hydroxysteroid dehydrogenase (NADP+) activity (molecular function, GO:0072582)
- STO-B: enables, ISS

IgE binding (molecular function, GO:0019863)
- P43238 (Allergen Ara h 1.0101): enables, IDA PMID:7560062

NADP binding (molecular function, GO:0050661)
- STO-B: enables, ISS

cytokinin binding (molecular function, GO:0044373)
- Q70DJ5: enables, IDA PMID:16941222

identical protein binding (molecular function, GO:0042802)
- E6YC17 (Nodulation receptor kinase): enables, IPI with UniProtKB:E6YC17 PMID:24996184
